# PMC4102598-ppat.1004274.s014.xlsx-Up- Or Down-regulated Gene IDs-Unnamed 16

Organism: Homo sapiens
Source: Enrichr library Rummagene signatures
Set type: gene sets mined from supplementary tables of open-access papers
Resource: https://rummagene.com/

Labelled up (95):
- SGK1 (serum/glucocorticoid regulated kinase 1)
- PTPN1 (protein tyrosine phosphatase non-receptor type 1)
- RGS2 (regulator of G protein signaling 2)
- SNAI2 (snail family transcriptional repressor 2)
- CNN3 (calponin 3)
- MCL1 (MCL1 apoptosis regulator, BCL2 family member)
- WASL (WASP like actin nucleation promoting factor)
- SLC30A1 (solute carrier family 30 member 1)
- KLF6 (KLF transcription factor 6)
- TM4SF19 (transmembrane 4 L six family member 19)
- VGLL4 (vestigial like family member 4)
- KRT81 (keratin 81)
- SERPINE2 (serpin family E member 2)
- RFC3 (replication factor C subunit 3)
- OXTR (oxytocin receptor)
- HOXD9 (homeobox D9)
- MT2A (metallothionein 2A)
- SLC19A2 (solute carrier family 19 member 2)
- CD59 (CD59 molecule (CD59 blood group))
- SLC4A7 (solute carrier family 4 member 7)
- CLDN1 (claudin 1)
- IGFBP3 (insulin like growth factor binding protein 3)
- B3GNT5 (UDP-GlcNAc:betaGal beta-1,3-N-acetylglucosaminyltransferase 5)
- CAPN2 (calpain 2)
- AZIN1 (antizyme inhibitor 1)
- CENPK (centromere protein K)
- CRIM1 (cysteine rich transmembrane BMP regulator 1)
- THBS1 (thrombospondin 1)
- CCND1 (cyclin D1)
- BTG3 (BTG anti-proliferation factor 3)
- CCL20 (C-C motif chemokine ligand 20)
- FOSL1 (FOS like 1, AP-1 transcription factor subunit)
- SLC20A1 (solute carrier family 20 member 1)
- PODXL (podocalyxin like)
- MYL9 (myosin light chain 9)
- RND3 (Rho family GTPase 3)
- SAT1 (spermidine/spermine N1-acetyltransferase 1)
- MOK (MOK protein kinase)
- CXCL5 (C-X-C motif chemokine ligand 5)
- MT1X (metallothionein 1X)
- PDGFA (platelet derived growth factor subunit A)
- ODC1 (ornithine decarboxylase 1)
- FSTL3 (follistatin like 3)
- KLF2 (KLF transcription factor 2)
- NCEH1 (neutral cholesterol ester hydrolase 1)
- SBDS (SBDS ribosome maturation factor)
- AKAP12 (A-kinase anchoring protein 12)
- ANXA3 (annexin A3)
- BIRC2 (baculoviral IAP repeat containing 2)
- ELAVL1 (ELAV like RNA binding protein 1)
- LIF (LIF interleukin 6 family cytokine)
- DUSP1 (dual specificity phosphatase 1)
- ANKRD1 (ankyrin repeat domain 1)
- TWF1 (twinfilin actin binding protein 1)
- ADAM9 (ADAM metallopeptidase domain 9)
- CCDC47 (coiled-coil domain containing 47)
- SERPINE1 (serpin family E member 1)
- TAGLN (transgelin)
- SPCS3 (signal peptidase complex subunit 3)
- RHOB (ras homolog family member B)
- NT5E (5'-nucleotidase ecto)
- ATP13A3 (ATPase 13A3)
- SLC39A6 (solute carrier family 39 member 6)
- SIK1 (salt inducible kinase 1)
- CXCL6 (C-X-C motif chemokine ligand 6)
- AREG (amphiregulin)
- ANGPTL4 (angiopoietin like 4)
- HMGA2 (high mobility group AT-hook 2)
- CAV2 (caveolin 2)
- CALM2 (calmodulin 2)
- SMC3 (structural maintenance of chromosomes 3)
- ETS1 (ETS proto-oncogene 1, transcription factor)
- TCERG1 (transcription elongation regulator 1)
- DDX5 (DEAD-box helicase 5)
- LAMC2 (laminin subunit gamma 2)
- CAPRIN2 (caprin family member 2)
- ADSS2 (adenylosuccinate synthase 2)
- ZFP36L1 (ZFP36 like 1 zinc finger CCCH-type)
- PLAU (plasminogen activator, urokinase)
- FGF5 (fibroblast growth factor 5)
- UAP1 (UDP-N-acetylglucosamine pyrophosphorylase 1)
- KLF10 (KLF transcription factor 10)
- PTX3 (pentraxin 3)
- SRP54 (signal recognition particle 54)
- SH2B3 (SH2B adaptor protein 3)
- PLAUR (plasminogen activator, urokinase receptor)
- DUSP5 (dual specificity phosphatase 5)
- HIF1A (hypoxia inducible factor 1 subunit alpha)
- RAD18 (RAD18 E3 ubiquitin protein ligase)
- CD55 (CD55 molecule (Cromer blood group))
- TFPI2 (tissue factor pathway inhibitor 2)
- FSTL1 (follistatin like 1)
- APOE (apolipoprotein E)
- HNRNPH2 (heterogeneous nuclear ribonucleoprotein H2)
- CCNE1 (cyclin E1)

Study: PMC4102598
